PMC2912264-1471-2407-10-329.nxml--Changes In HMGA2 WTcells HMGA2
Homo sapiens, Enrichr library Rummagene transcription factors

Study: PMC2912264
Set type: gene sets mined from supplementary tables of open-access papers
Resource: https://rummagene.com/

Genes (27):
FGF13, CD24, PDE4B, G0S2, PDE4D, CXCL6, SHISAL1, BRINP3, SERPIND1, HCLS1, CES1, SAMSN1, CSGALNACT1, SHROOM2, ADGRB3, IL1RN, PLXNA4, PTGES, IL6, CXCL5, HDAC9, SIGLEC15, LCP1, GATA3, CES1P1,
MEDAG, SH3BGRL2
